# endothelial cell-cell adhesion

Organism: Macaca mulatta
Source: Gene Ontology annotations
Aspect: biological process
Evidence codes: IEA electronic annotation

The attachment of an endothelial cell to another endothelial cell via adhesion molecules.

Genes annotated directly (2):
- THBS4 (thrombospondin 4): involved in, IEA
- CCN3 (cellular communication network factor 3): involved in, IEA

Identifier: GO:0071603
Parent terms: is a epithelial cell-cell adhesion
